Organism: Homo sapiens
Source: miEAA, miRTarBase mature

microRNAs (2):
hsa-miR-148b-3p, hsa-miR-183-5p

microRNA set: IZUMO2
